Organism: Mus musculus
Source: Alliance of Genome Resources disease annotations
Evidence codes: IEA electronic annotation

Associated genes (1):
- Dnah9 (dynein, axonemal, heavy chain 9): implicated via orthology, IEA based on DNAH9 (Hsa)

Disease: primary ciliary dyskinesia 40
A primary ciliary dyskinesia characterized by a subtle defect in the bend of the distal portion of the cilia, reduced ciliary clearance in-vitro, relatively mild respiratory phenotype and laterality defects in all reported patients that has material basis in homozygous or compound heterozygous mutation in the DNAH9 gene on chromosome 17p12.
Identifier: DOID:0111853
Synonyms: CILD40; DNAH9-RELATED CONDITION; DNAH9-RELATED DISORDERS; primary ciliary dyskinesia 40 with or without situs inversus
Parent terms: is a autosomal recessive disease; is a primary ciliary dyskinesia
